Organism: Drosophila melanogaster
Source: FlyEnrichr library GO Biological Process 2018
Set type: genes annotated to a Gene Ontology biological process

Genes (10):
Mekk1 RhoL bsk hep drpr RhoU egr Mtl NimC4 RhoBTB

Set: engulfment of apoptotic cell (GO:0043652)
